Organism: Homo sapiens
Source: Harmonizome dataset GeneRIF Biological Term Annotations
Set type: biological term
Association: gene-biological term associations from literature-supported statements describing functions of genes
Measurement: association by literature curation

Genes (10):
- FCGR1A (Fc gamma receptor Ia)
- CALCA (calcitonin related polypeptide alpha)
- TREM1 (triggering receptor expressed on myeloid cells 1)
- HTR1A (5-hydroxytryptamine receptor 1A)
- PTX3 (pentraxin 3)
- HMGB1 (high mobility group box 1)
- SERPINB5 (serpin family B member 5)
- CCL2 (C-C motif chemokine ligand 2)
- TNFRSF1A (TNF receptor superfamily member 1A)
- TNFRSF1B (TNF receptor superfamily member 1B)

Gene list: flare
